Relations of Homo sapiens CLK2 in curated interaction databases, through Pathway Commons

CLK2 interacts with ABCD3 (IntAct/BioGRID) [PMID 32707033]; ACIN1 (IntAct/BioGRID) [PMID 23602568, 28514442, 32707033, 33961781]; AKT1 (BioGRID) [PMID 20682768]; AP2M1 (BioGRID) [PMID 34133714]; APOBEC3D (IntAct/BioGRID) [PMID 28514442]; ASPSCR1 (IntAct/BioGRID) [PMID 32296183]; ATG101 (BioGRID) [PMID 36736316]; ATG16L1 (BioGRID) [PMID 30196744]; BCLAF1 (IntAct/BioGRID) [PMID 23602568, 28514442, 32707033, 33961781]; BIVM-ERCC5 (BioGRID) [PMID 36736316]; BMI1 (IntAct) [PMID 34316702]; BRCA1 (BioGRID) [PMID 25184681]; CACTIN (IntAct/BioGRID) [PMID 32296183]; CASC3 (IntAct/BioGRID) [PMID 28514442, 33961781]; CCNT1 (IntAct/BioGRID) [PMID 32707033]; CDKN2A (BioGRID) [PMID 23602568]; CDX1 (IntAct/BioGRID) [PMID 28514442, 33961781]; CEP170 (IntAct) [PMID 35709258]; CEP192 (IntAct) [PMID 35709258]; CLASRP (IntAct/BioGRID) [PMID 28514442, 32296183, 33961781]; CLK1 (IntAct/BioGRID) [PMID 28514442, 32296183, 33961781, 34133714]; CLK3 (IntAct/BioGRID/HPRD) [PMID 16189514, 21516116, 25416956, 28514442, 32296183, 33961781 and 1 more]; CPSF1 (IntAct/BioGRID) [PMID 23602568]; CPSF2 (IntAct/BioGRID) [PMID 23602568]; CPSF4 (IntAct/BioGRID) [PMID 23602568].
CLK2 interacts with CPSF6 (BioGRID) [PMID 35271311]; CPSF7 (IntAct/BioGRID) [PMID 25416956, 34133714]; CSNK1A1 (IntAct/BioGRID) [PMID 32707033]; CSNK2A1 (IntAct/BioGRID) [PMID 32707033]; CSNK2B (IntAct/BioGRID) [PMID 32707033]; DAXX (BioGRID) [PMID 33961781]; DCAF4 (BioGRID) [PMID 30945288]; DDIT4L (IntAct/BioGRID) [PMID 32296183]; DDX5 (IntAct) [PMID 23602568]; DHX40 (IntAct/BioGRID) [PMID 32707033]; DYRK2 (IntAct/BioGRID) [PMID 32707033]; ECE1 (IntAct/BioGRID) [PMID 25416956, 32296183]; EED (BioGRID) [PMID 24457600]; EHHADH (IntAct/BioGRID) [PMID 32296183]; ELAVL2 (IntAct/BioGRID) [PMID 28514442, 33961781]; EPB41L1 (BioGRID) [PMID 33961781]; EPB41L2 (IntAct/BioGRID) [PMID 28514442, 33961781]; EPB41L3 (BioGRID) [PMID 33961781]; ERCC5 (BioGRID) [PMID 36736316]; EXOSC2 (IntAct/BioGRID) [PMID 32707033]; FAAP24 (BioGRID) [PMID 18995830]; FANCM (BioGRID) [PMID 18995830]; FGFRL1 (BioGRID) [PMID 33961781]; FIP1L1 (IntAct/BioGRID) [PMID 23602568]; FTSJ1 (IntAct/BioGRID) [PMID 32707033].
CLK2 interacts with GMCL1 (IntAct/BioGRID) [PMID 25416956]; GPALPP1 (IntAct/BioGRID) [PMID 28514442, 33961781]; GPATCH8 (IntAct/BioGRID) [PMID 28514442, 33961781]; GSPT2 (IntAct/BioGRID) [PMID 28514442, 33961781]; GTF2H1 (BioGRID) [PMID 36736316]; GTF2H3 (BioGRID) [PMID 36736316]; GTPBP2 (IntAct/BioGRID) [PMID 32296183]; HERC2 (BioGRID) [PMID 29511261]; HIRIP3 (BioGRID) [PMID 36736316]; HNRNPC (BioGRID) [PMID 33961781]; HNRNPCL1 (BioGRID) [PMID 33961781]; HNRNPF (BioGRID) [PMID 23602568]; HNRNPH1 (BioGRID) [PMID 26760575]; HNRNPL (BioGRID) [PMID 28611215]; HNRNPM (IntAct/BioGRID) [PMID 23602568]; HNRNPUL2 (BioGRID) [PMID 33961781]; HSP90AA1 (IntAct/BioGRID) [PMID 22939624, 32707033]; HSP90AB1 (IntAct) [PMID 22939624]; HUWE1 (IntAct/BioGRID) [PMID 23602568]; JPH4 (IntAct/BioGRID) [PMID 28514442]; KLHL2 (IntAct/BioGRID) [PMID 25416956, 32296183]; LARP1 (IntAct/BioGRID) [PMID 32707033]; LARP4B (BioGRID) [PMID 33961781]; LARP7 (IntAct/BioGRID) [PMID 32707033]; LNX1 (IntAct/BioGRID) [PMID 25416956, 29892012, 31515488, 32296183].
CLK2 interacts with LUC7L (IntAct/BioGRID) [PMID 23602568, 26186194, 28514442, 33961781, 34133714]; LUC7L2 (IntAct/BioGRID) [PMID 26186194, 28514442, 33961781]; LUC7L3 (IntAct/BioGRID) [PMID 32707033]; LUZP4 (IntAct/BioGRID) [PMID 25416956, 32296183]; MDK (IntAct/BioGRID) [PMID 28514442, 33961781]; MEPCE (IntAct/BioGRID) [PMID 32707033]; MLLT1 (BioGRID) [PMID 36736316]; MRPL2 (BioGRID) [PMID 34133714]; MRPL4 (IntAct/BioGRID) [PMID 25416956]; MTREX (IntAct/BioGRID) [PMID 23602568]; NCBP3 (IntAct/BioGRID) [PMID 28514442]; NCOA5 (IntAct/BioGRID) [PMID 28514442, 33961781]; NFKBIL1 (BioGRID) [PMID 33961781]; NIP7 (BioGRID) [PMID 34133714]; NKAPD1 (IntAct/BioGRID) [PMID 28514442, 33961781]; NKTR (IntAct/BioGRID) [PMID 28514442, 33961781]; NR2C2 (BioGRID) [PMID 30463901]; NUP42 (BioGRID) [PMID 33961781]; NXF1 (IntAct/BioGRID) [PMID 32296183]; ODF2 (IntAct) [PMID 35709258]; PABPC1 (IntAct/BioGRID) [PMID 23602568]; PABPC5 (BioGRID) [PMID 33961781]; PAIP2B (BioGRID) [PMID 33961781]; PATL1 (BioGRID) [PMID 34133714]; PKP2 (IntAct/BioGRID) [PMID 23602568].
CLK2 interacts with PNN (IntAct/BioGRID) [PMID 23602568, 28514442, 33961781, 36736316]; PPHLN1 (IntAct/BioGRID) [PMID 23602568, 28514442, 33961781]; PRM1 (IntAct/BioGRID) [PMID 32296183]; PRMT1 (IntAct/BioGRID) [PMID 32707033]; PRP4K (IntAct/BioGRID) [PMID 28514442, 33961781]; PRPF38A (IntAct/BioGRID) [PMID 25416956, 34133714]; PRPF4 (IntAct/BioGRID) [PMID 32707033]; PRPF6 (IntAct/BioGRID) [PMID 32707033, 34133714]; PRR3 (BioGRID) [PMID 33961781]; PSME3 (IntAct/BioGRID) [PMID 23602568, 32707033, 36736316]; PTPA (BioGRID) [PMID 33294266]; PTPN1 (IntAct/BioGRID/HPRD) [PMID 10480872, 11579209]; PURG (BioGRID) [PMID 33961781]; RAD18 (BioGRID) [PMID 31076518]; RBBP6 (IntAct/BioGRID) [PMID 23602568, 28514442, 32460013, 33961781]; RBM39 (IntAct/BioGRID) [PMID 23602568, 25416956, 32296183]; RBM6 (BioGRID) [PMID 34133714]; RBM7 (IntAct/BioGRID) [PMID 23602568]; RBMS2 (BioGRID) [PMID 33961781]; RBMXL1 (IntAct/BioGRID) [PMID 28514442, 33961781]; REPIN1 (IntAct/BioGRID) [PMID 28514442, 33961781]; RGS3 (IntAct/BioGRID) [PMID 32707033]; RIGI (BioGRID) [PMID 32513696]; RNF151 (BioGRID) [PMID 33961781]; RNF8 (IntAct/BioGRID) [PMID 32296183].
CLK2 interacts with RNPS1 (IntAct/BioGRID) [PMID 25416956, 28514442, 32296183]; RPS27A (IntAct) [PMID 26847545]; RSBN1L (IntAct/BioGRID) [PMID 28514442, 33961781]; RSRP1 (IntAct/BioGRID) [PMID 25416956, 28514442, 31515488, 32296183, 33961781]; SAP18 (BioGRID) [PMID 33961781]; SDCBP (IntAct/BioGRID) [PMID 25416956]; SDF4 (IntAct/BioGRID) [PMID 32707033]; SETD2 (IntAct/BioGRID) [PMID 23602568, 28514442, 33961781]; SNIP1 (IntAct/BioGRID) [PMID 21516116, 25416956, 26186194, 28514442, 32296183, 32707033 and 1 more]; SNRNP27 (BioGRID) [PMID 34133714]; SNRNP70 (IntAct/BioGRID) [PMID 21988832, 28514442, 32296183, 33961781]; SNRPA (BioGRID) [PMID 35271311]; SNRPN (IntAct) [PMID 21988832]; SON (IntAct/BioGRID) [PMID 23602568, 32707033]; SRPK2 (IntAct/BioGRID) [PMID 21516116, 25416956]; SRPK3 (IntAct/BioGRID) [PMID 32707033]; SRRM1 (IntAct/BioGRID) [PMID 25416956, 26871637, 28514442]; SRRM2 (IntAct/BioGRID) [PMID 32707033, 33961781]; SRRT (IntAct/BioGRID) [PMID 28514442, 32707033]; SRSF1 (BioGRID) [PMID 33961781, 34316707]; SRSF10 (IntAct/BioGRID) [PMID 28514442, 33961781, 34316707]; SRSF11 (BioGRID) [PMID 33961781]; SRSF12 (IntAct/BioGRID) [PMID 28514442, 33961781]; SRSF3 (IntAct/BioGRID) [PMID 32296183, 33961781]; SRSF4 (BioGRID) [PMID 33961781].
CLK2 interacts with SRSF6 (BioGRID) [PMID 33961781]; SRSF7 (BioGRID) [PMID 33961781]; SRSF8 (IntAct/BioGRID) [PMID 28514442, 33961781, 34133714]; SUZ12 (BioGRID) [PMID 27634302]; TACC2 (BioGRID) [PMID 32296183]; TBC1D9B (IntAct/BioGRID) [PMID 26496610]; TEX264 (IntAct/BioGRID) [PMID 32707033]; THRAP3 (IntAct/BioGRID) [PMID 23602568, 28514442, 32707033]; TIPARP (BioGRID) [PMID 35439318]; TNPO3 (IntAct/BioGRID) [PMID 23602568, 32707033]; TRA2A (IntAct/BioGRID) [PMID 26186194, 28514442, 33961781]; TRA2B (BioGRID) [PMID 33961781]; TRIM27 (IntAct/BioGRID) [PMID 25416956, 32707033]; TRIM50 (IntAct/BioGRID) [PMID 32296183]; TUBA8 (BioGRID) [PMID 32296183]; U2AF1 (IntAct/BioGRID) [PMID 25416956]; U2AF2 (IntAct/BioGRID) [PMID 28514442]; UBA52 (IntAct) [PMID 26847545]; UBB (IntAct) [PMID 26847545]; UBC (IntAct) [PMID 26847545]; UBE2I (BioGRID) [PMID 25416956, 32296183, 34133714]; UBL5 (BioGRID) [PMID 12705895]; USP7 (IntAct/BioGRID) [PMID 32707033]; WDR33 (IntAct/BioGRID) [PMID 23602568, 28514442, 33961781]; WDR6 (IntAct/BioGRID) [PMID 32707033].
CLK2 interacts with YTHDC1 (IntAct/BioGRID) [PMID 25416956, 28514442, 32296183, 33961781]; YTHDF1 (BioGRID) [PMID 34133714]; YWHAB (IntAct/BioGRID) [PMID 28514442, 33294266, 33961781]; YWHAG (IntAct/BioGRID/HPRD) [PMID 15324660, 17353931, 28514442, 33961781]; YWHAH (IntAct/BioGRID) [PMID 28514442, 33961781]; YWHAQ (IntAct/BioGRID) [PMID 28514442, 33294266, 33961781]; ZC3H11A (BioGRID) [PMID 33961781]; ZC3H14 (IntAct/BioGRID) [PMID 28514442, 33961781]; ZC3H18 (IntAct/BioGRID) [PMID 28514442, 33961781]; ZCCHC10 (BioGRID) [PMID 33961781]; ZCCHC8 (IntAct/BioGRID) [PMID 23602568, 28514442, 33961781]; ZNF136 (IntAct/BioGRID) [PMID 32296183]; ZNF263 (IntAct/BioGRID) [PMID 25416956]; ZNF30 (IntAct/BioGRID) [PMID 23602568]; ZNF317 (IntAct/BioGRID) [PMID 32296183]; ZNF394 (IntAct/BioGRID) [PMID 25416956]; ZNF398 (IntAct/BioGRID) [PMID 25416956, 32296183]; ZNF436 (IntAct/BioGRID) [PMID 32296183]; ZNF440 (IntAct/BioGRID) [PMID 32296183]; ZNF473 (IntAct/BioGRID) [PMID 25416956]; ZNF491 (IntAct/BioGRID) [PMID 32296183]; ZNF558 (IntAct/BioGRID) [PMID 32296183]; ZNF638 (IntAct/BioGRID) [PMID 28514442, 33961781]; ZNF764 (IntAct/BioGRID) [PMID 32296183]; ZNF768 (IntAct/BioGRID) [PMID 32296183].
CLK2 interacts with ZNF837 (IntAct/BioGRID) [PMID 32296183]; ZRANB1 (BioGRID) [PMID 35944360]; ZRSR2 (IntAct/BioGRID) [PMID 25416956, 32296183, 34133714]; ZSCAN21 (IntAct/BioGRID) [PMID 32296183].